Gene set: Echovirus E29 VP1
Species: Homo sapiens
Database: Enrichr library Virus-Host PPI P-HIPSTer 2020
Set type: human proteins that interact, or are predicted to interact, with a virus or viral protein
Resource: http://phipster.org/

Genes (53):
- YWHAG (tyrosine 3-monooxygenase/tryptophan 5-monooxygenase activation protein gamma)
- FASLG (Fas ligand)
- YWHAE (tyrosine 3-monooxygenase/tryptophan 5-monooxygenase activation protein epsilon)
- EZR (ezrin)
- C2 (complement C2)
- BAG3 (BAG cochaperone 3)
- CFHR2 (complement factor H related 2)
- FN1 (fibronectin 1)
- SEZ6L2 (seizure related 6 homolog like 2)
- CFHR1 (complement factor H related 1)
- GABBR1 (gamma-aminobutyric acid type B receptor subunit 1)
- YWHAZ (tyrosine 3-monooxygenase/tryptophan 5-monooxygenase activation protein zeta)
- C4BPB (complement component 4 binding protein beta)
- ARHGEF4 (Rho guanine nucleotide exchange factor 4)
- CFHR4 (complement factor H related 4)
- SUSD4 (sushi domain containing 4)
- CSNK2A1 (casein kinase 2 alpha 1)
- STAT1 (signal transducer and activator of transcription 1)
- VCAM1 (vascular cell adhesion molecule 1)
- CFHR3 (complement factor H related 3)
- SRC (SRC proto-oncogene, non-receptor tyrosine kinase)
- YWHAB (tyrosine 3-monooxygenase/tryptophan 5-monooxygenase activation protein beta)
- STAT3 (signal transducer and activator of transcription 3)
- CSNK2A2 (casein kinase 2 alpha 2)
- LILRB2 (leukocyte immunoglobulin like receptor B2)
- PFAS (phosphoribosylformylglycinamidine synthase)
- LILRB1 (leukocyte immunoglobulin like receptor B1)
- FBLN7 (fibulin 7)
- ICAM1 (intercellular adhesion molecule 1)
- YWHAH (tyrosine 3-monooxygenase/tryptophan 5-monooxygenase activation protein eta)
- SFN (stratifin)
- NOTCH1 (notch receptor 1)
- ATM (ATM serine/threonine kinase)
- CD8A (CD8 subunit alpha)
- SVEP1 (sushi, von Willebrand factor type A, EGF and pentraxin domain containing 1)
- CSMD2 (CUB and Sushi multiple domains 2)
- CFH (complement factor H)
- EP300 (EP300 lysine acetyltransferase)
- TP53 (tumor protein p53)
- GRB2 (growth factor receptor bound protein 2)
- SELP (selectin P)
- TAPBP (TAP binding protein)
- CSMD3 (CUB and Sushi multiple domains 3)
- NPM1 (nucleophosmin 1)
- YWHAQ (tyrosine 3-monooxygenase/tryptophan 5-monooxygenase activation protein theta)
- SUMO2 (small ubiquitin like modifier 2)
- CSMD1 (CUB and Sushi multiple domains 1)
- BRCA1 (BRCA1 DNA repair associated)
- CD55 (CD55 molecule (Cromer blood group))
- SRPK2 (SRSF protein kinase 2)
- UBC (ubiquitin C)
- CFHR5 (complement factor H related 5)
- CD46 (CD46 molecule)
